Juvenile Myoclonic Epilepsy
Homo sapiens, Enrichr library DisGeNET

Set type: genes associated with a disease
Resource: https://www.disgenet.org

Genes (34):
- ABCB1 (ATP binding cassette subfamily B member 1)
- ABCG2 (ATP binding cassette subfamily G member 2 (JR blood group))
- BRD2 (bromodomain containing 2)
- CACNB4 (calcium voltage-gated channel auxiliary subunit beta 4)
- CFP (complement factor properdin)
- CHRNA4 (cholinergic receptor nicotinic alpha 4 subunit)
- CHRNA7 (cholinergic receptor nicotinic alpha 7 subunit)
- CILK1 (ciliogenesis associated kinase 1)
- CLCN2 (chloride voltage-gated channel 2)
- COL7A1 (collagen type VII alpha 1 chain)
- CPA6 (carboxypeptidase A6)
- CSTB (cystatin B)
- EFHC1 (EF-hand domain containing 1)
- EFHC2 (EF-hand domain containing 2)
- EJM2 (epilepsy, juvenile myoclonic 2)
- GABBR1 (gamma-aminobutyric acid type B receptor subunit 1)
- GABRA1 (gamma-aminobutyric acid type A receptor subunit alpha1)
- GABRB3 (gamma-aminobutyric acid type A receptor subunit beta3)
- GABRD (gamma-aminobutyric acid type A receptor subunit delta)
- GABRG2 (gamma-aminobutyric acid type A receptor subunit gamma2)
- GJD2 (gap junction protein delta 2)
- GRM4 (glutamate metabotropic receptor 4)
- HLA-DPB1 (major histocompatibility complex, class II, DP beta 1)
- HLA-DRB1 (major histocompatibility complex, class II, DR beta 1)
- HLA-F (major histocompatibility complex, class I, F)
- JRK (Jrk helix-turn-helix protein)
- KCND3 (potassium voltage-gated channel subfamily D member 3)
- KCNQ2 (potassium voltage-gated channel subfamily Q member 2)
- KCNQ3 (potassium voltage-gated channel subfamily Q member 3)
- ME2 (malic enzyme 2)
- SCN1A (sodium voltage-gated channel alpha subunit 1)
- SLC12A6 (solute carrier family 12 member 6)
- TOP3B (DNA topoisomerase III beta)
- TRPM2 (transient receptor potential cation channel subfamily M member 2)
